# SF3B1

Organism: Homo sapiens
Source: miEAA, miRTarBase mature

microRNAs (33):
- hsa-let-7b-5p
- hsa-miR-1247-3p
- hsa-miR-1260b
- hsa-miR-127-5p
- hsa-miR-1281
- hsa-miR-1304-3p
- hsa-miR-1307-3p
- hsa-miR-2276-3p
- hsa-miR-3199
- hsa-miR-325
- hsa-miR-3529-5p
- hsa-miR-365a-5p
- hsa-miR-365b-5p
- hsa-miR-379-5p
- hsa-miR-382-5p
- hsa-miR-423-3p
- hsa-miR-4284
- hsa-miR-4485-5p
- hsa-miR-4638-5p
- hsa-miR-4639-5p
- hsa-miR-4722-3p
- hsa-miR-493-5p
- hsa-miR-495-5p
- hsa-miR-498-5p
- hsa-miR-504-5p
- hsa-miR-539-5p
- hsa-miR-615-3p
- hsa-miR-6727-3p
- hsa-miR-6741-3p
- hsa-miR-6747-3p
- hsa-miR-6778-3p
- hsa-miR-6890-3p
- hsa-miR-8052
